GO term: gastric acid secretion
Species: Xenopus laevis
Database: Gene Ontology annotations
Description: The regulated release of gastric acid (hydrochloric acid) by parietal or oxyntic cells during digestion.
Identifier: GO:0001696
Parent terms: is a digestive system process; is a acid secretion
Aspect: biological process
Evidence codes: IEA electronic annotation

Genes annotated directly (2):
- chrm5.S (cholinergic receptor, muscarinic 5 S homeolog): acts upstream of or within, IEA
- chrm5.L (cholinergic receptor, muscarinic 5 L homeolog): acts upstream of or within, IEA
